Organism: Homo sapiens
Source: Enrichr library Rare Diseases AutoRIF Gene Lists
Set type: genes associated with a disease
Resource: https://amp.pharm.mssm.edu/geneshot/

Genes (27):
ACVRL1, ANG, PI3, TEK, PROX1, GNAQ, LYVE1, GFAP, GNA14, PDPN, KDR, ACTA2, SLC2A1, WTAP, PGF, GNA11, PCNA, OSCAR, VEGFA, FGF2, PALM, CD34, MKI67, PIGF, FLT4,
MTOR, WT1

Set: Tufted angioma
